NKX6-2 (Homo sapiens): relations recorded in curated interaction databases

NKX6-2 interacts with CNGA1 (BioGRID) [PMID 33961781].